negative regulation of insulin secretion (GO:0046676)
Homo sapiens, miEAA, GO Annotations indirect mature

microRNAs (544):
hsa-miR-1303, hsa-miR-590-3p, hsa-miR-449c-5p, hsa-miR-6795-5p, hsa-miR-1237-5p, hsa-miR-1271-3p, hsa-miR-548n, hsa-miR-5695, hsa-miR-6756-3p, hsa-miR-6795-3p, hsa-miR-4743-3p, hsa-miR-129-2-3p, hsa-miR-5196-5p, hsa-miR-378i, hsa-miR-5588-5p, hsa-miR-34b-5p, hsa-miR-661, hsa-miR-574-5p, hsa-miR-873-3p, hsa-miR-6779-3p, hsa-miR-8065, hsa-miR-519c-5p, hsa-miR-637, hsa-miR-6761-5p, hsa-miR-520g-3p,
hsa-miR-1279, hsa-let-7i-5p, hsa-miR-186-5p, hsa-miR-130b-5p, hsa-miR-6516-5p, hsa-miR-6742-5p, hsa-miR-29b-3p, hsa-miR-4633-3p, hsa-miR-187-5p, hsa-miR-26b-5p, hsa-miR-96-5p, hsa-miR-7844-5p, hsa-miR-7847-3p, hsa-miR-34a-5p, hsa-miR-378h, hsa-miR-302b-3p, hsa-miR-1262, hsa-miR-4742-5p, hsa-miR-19b-3p, hsa-miR-186-3p, hsa-miR-658, hsa-miR-132-5p, hsa-miR-582-3p, hsa-miR-3141, hsa-miR-377-5p,
hsa-miR-421, hsa-miR-6750-5p, hsa-miR-6835-3p, hsa-miR-6511a-5p, hsa-miR-518f-5p, hsa-miR-4500, hsa-miR-646, hsa-miR-345-3p, hsa-miR-671-5p, hsa-miR-4748, hsa-miR-6502-3p, hsa-miR-4632-5p, hsa-miR-23a-5p, hsa-miR-1260b, hsa-miR-4649-5p, hsa-let-7c-5p, hsa-miR-2682-5p, hsa-miR-221-3p, hsa-miR-519c-3p, hsa-miR-4751, hsa-miR-511-3p, hsa-miR-378e, hsa-miR-6846-5p, hsa-let-7c-3p, hsa-miR-4447,
hsa-miR-494-3p, hsa-miR-193b-5p, hsa-miR-5590-3p, hsa-miR-206, hsa-miR-3123, hsa-miR-767-5p, hsa-miR-5193, hsa-miR-363-3p, hsa-miR-500a-3p, hsa-miR-4683, hsa-miR-372-3p, hsa-miR-4755-3p, hsa-miR-324-5p, hsa-miR-147a, hsa-miR-4642, hsa-miR-6732-5p, hsa-miR-6816-5p, hsa-miR-6887-5p, hsa-miR-24-3p, hsa-miR-518e-5p, hsa-miR-939-5p, hsa-miR-6500-5p, hsa-miR-6891-3p, hsa-miR-4779, hsa-miR-3153,
hsa-miR-550a-5p, hsa-miR-103a-3p, hsa-miR-27a-3p, hsa-miR-7-5p, hsa-miR-105-5p, hsa-miR-2355-5p, hsa-miR-510-5p, hsa-miR-7159-5p, hsa-miR-548ah-5p, hsa-miR-6848-5p, hsa-miR-1909-3p, hsa-miR-593-5p, hsa-miR-548c-3p, hsa-let-7e-5p, hsa-miR-378c, hsa-miR-519a-5p, hsa-miR-6871-5p, hsa-miR-519d-3p, hsa-miR-6798-5p, hsa-miR-5000-5p, hsa-miR-6722-5p, hsa-miR-4436b-3p, hsa-miR-3617-5p, hsa-miR-602, hsa-miR-1305,
hsa-miR-196a-5p, hsa-miR-4514, hsa-miR-634, hsa-miR-520a-3p, hsa-miR-6797-5p, hsa-miR-125a-5p, hsa-miR-146b-5p, hsa-miR-550a-3-5p, hsa-miR-504-5p, hsa-miR-4295, hsa-let-7b-5p, hsa-miR-1296-3p, hsa-miR-766-5p, hsa-miR-6887-3p, hsa-miR-6873-3p, hsa-miR-603, hsa-miR-4749-3p, hsa-miR-8485, hsa-miR-5011-5p, hsa-miR-505-3p, hsa-miR-199a-5p, hsa-miR-4310, hsa-miR-3180, hsa-miR-135b-5p, hsa-miR-4700-5p,
hsa-miR-500b-3p, hsa-miR-5589-3p, hsa-miR-144-3p, hsa-miR-4487, hsa-miR-452-5p, hsa-miR-4257, hsa-miR-6730-5p, hsa-miR-4676-3p, hsa-miR-520b-3p, hsa-miR-8073, hsa-let-7f-5p, hsa-let-7i-3p, hsa-miR-3941, hsa-miR-548at-3p, hsa-miR-376a-3p, hsa-miR-6826-3p, hsa-miR-9-5p, hsa-miR-6852-5p, hsa-miR-6774-5p, hsa-miR-455-3p, hsa-miR-410-3p, hsa-miR-6766-5p, hsa-miR-6083, hsa-miR-548l, hsa-miR-6715a-3p,
hsa-miR-520g-5p, hsa-miR-378f, hsa-miR-329-5p, hsa-miR-3686, hsa-miR-335-5p, hsa-miR-4488, hsa-miR-15b-3p, hsa-miR-4471, hsa-miR-130b-3p, hsa-miR-148a-3p, hsa-miR-3165, hsa-miR-140-3p, hsa-miR-92a-3p, hsa-miR-8087, hsa-miR-499b-3p, hsa-miR-3120-3p, hsa-miR-3196, hsa-miR-6776-5p, hsa-miR-6880-5p, hsa-miR-4693-5p, hsa-miR-520c-5p, hsa-miR-7150, hsa-miR-4789-3p, hsa-miR-6885-5p, hsa-miR-19a-3p,
hsa-miR-153-5p, hsa-miR-7154-3p, hsa-miR-9-3p, hsa-miR-1185-1-3p, hsa-miR-6828-5p, hsa-miR-744-5p, hsa-miR-6505-5p, hsa-miR-556-3p, hsa-miR-146a-5p, hsa-miR-373-3p, hsa-miR-3173-3p, hsa-miR-3150a-3p, hsa-miR-548au-3p, hsa-miR-181a-5p, hsa-miR-935, hsa-miR-5195-5p, hsa-miR-302a-5p, hsa-miR-1251-5p, hsa-miR-562, hsa-miR-1250-3p, hsa-miR-6733-5p, hsa-miR-6715b-5p, hsa-miR-3661, hsa-miR-3925-5p, hsa-miR-6845-3p,
hsa-miR-152-5p, hsa-miR-548t-3p, hsa-miR-6742-3p, hsa-miR-4481, hsa-miR-4756-5p, hsa-miR-6874-5p, hsa-miR-98-5p, hsa-miR-367-3p, hsa-miR-519b-3p, hsa-miR-4802-3p, hsa-miR-6849-3p, hsa-miR-127-3p, hsa-miR-6079, hsa-miR-4476, hsa-miR-6729-5p, hsa-miR-6791-5p, hsa-miR-7703, hsa-miR-7157-5p, hsa-miR-5681a, hsa-miR-152-3p, hsa-miR-6769b-5p, hsa-miR-454-3p, hsa-miR-362-3p, hsa-miR-215-3p, hsa-miR-155-5p,
hsa-miR-4722-5p, hsa-miR-6743-5p, hsa-miR-7110-5p, hsa-miR-7-2-3p, hsa-miR-660-3p, hsa-miR-25-3p, hsa-miR-520d-3p, hsa-miR-203a-3p, hsa-miR-4752, hsa-miR-4433a-3p, hsa-miR-3127-3p, hsa-miR-548ap-3p, hsa-let-7a-2-3p, hsa-miR-3184-5p, hsa-miR-339-5p, hsa-miR-92a-2-5p, hsa-miR-4504, hsa-miR-6801-5p, hsa-miR-4736, hsa-miR-765, hsa-miR-520c-3p, hsa-miR-107, hsa-miR-1914-5p, hsa-miR-4652-3p, hsa-miR-148b-3p,
hsa-miR-6077, hsa-miR-6876-5p, hsa-miR-6754-5p, hsa-miR-520e-3p, hsa-miR-6808-5p, hsa-miR-6804-5p, hsa-miR-124-3p, hsa-miR-328-3p, hsa-miR-514b-3p, hsa-miR-628-5p, hsa-miR-452-3p, hsa-let-7a-5p, hsa-miR-892c-3p, hsa-miR-483-5p, hsa-miR-7850-5p, hsa-miR-92b-3p, hsa-miR-8071, hsa-miR-1324, hsa-miR-4753-3p, hsa-miR-486-5p, hsa-miR-4269, hsa-miR-4660, hsa-miR-142-3p, hsa-miR-6842-5p, hsa-miR-635,
hsa-miR-8059, hsa-miR-7-1-3p, hsa-miR-4279, hsa-miR-20b-5p, hsa-miR-6736-5p, hsa-miR-200b-3p, hsa-miR-4763-3p, hsa-let-7g-5p, hsa-miR-4473, hsa-miR-6776-3p, hsa-miR-4731-5p, hsa-miR-4282, hsa-miR-378b, hsa-miR-6818-5p, hsa-miR-4480, hsa-miR-520a-5p, hsa-miR-508-5p, hsa-miR-4761-3p, hsa-miR-1233-3p, hsa-miR-4697-5p, hsa-miR-182-5p, hsa-miR-302a-3p, hsa-miR-191-3p, hsa-miR-6833-5p, hsa-miR-6072,
hsa-miR-27a-5p, hsa-miR-381-5p, hsa-miR-499a-3p, hsa-miR-6879-5p, hsa-miR-126-3p, hsa-miR-153-3p, hsa-miR-3613-3p, hsa-miR-519a-3p, hsa-let-7d-5p, hsa-miR-6833-3p, hsa-miR-29c-3p, hsa-miR-7515, hsa-miR-27b-3p, hsa-miR-4690-5p, hsa-miR-4701-3p, hsa-miR-21-5p, hsa-miR-190a-3p, hsa-miR-4422, hsa-miR-6822-5p, hsa-miR-425-5p, hsa-miR-301a-3p, hsa-miR-132-3p, hsa-miR-328-5p, hsa-miR-301b-3p, hsa-miR-3187-3p,
hsa-miR-526b-3p, hsa-miR-520f-3p, hsa-miR-423-5p, hsa-miR-517-5p, hsa-miR-1270, hsa-miR-4441, hsa-miR-3160-5p, hsa-miR-4324, hsa-miR-6752-5p, hsa-miR-3177-5p, hsa-miR-384, hsa-miR-578, hsa-miR-130a-3p, hsa-miR-522-5p, hsa-miR-142-5p, hsa-miR-302d-3p, hsa-miR-29a-3p, hsa-miR-3130-3p, hsa-miR-3175, hsa-miR-6763-5p, hsa-miR-221-5p, hsa-miR-4270, hsa-miR-4796-3p, hsa-miR-1253, hsa-miR-3612,
hsa-miR-223-5p, hsa-miR-429, hsa-miR-25-5p, hsa-miR-16-5p, hsa-miR-339-3p, hsa-miR-302e, hsa-miR-4692, hsa-miR-5703, hsa-miR-6769a-5p, hsa-miR-15a-5p, hsa-miR-1343-5p, hsa-miR-3666, hsa-miR-183-5p, hsa-miR-4737, hsa-miR-129-1-3p, hsa-miR-200c-3p, hsa-miR-1252-5p, hsa-miR-6722-3p, hsa-miR-6512-3p, hsa-miR-620, hsa-miR-6889-3p, hsa-miR-106b-3p, hsa-miR-4739, hsa-miR-4732-3p, hsa-let-7g-3p,
hsa-miR-548v, hsa-miR-4428, hsa-miR-526a-5p, hsa-miR-6878-5p, hsa-miR-145-5p, hsa-miR-4645-5p, hsa-miR-4251, hsa-miR-4531, hsa-miR-1225-5p, hsa-miR-3684, hsa-miR-588, hsa-miR-378d, hsa-miR-6893-5p, hsa-miR-4524a-3p, hsa-miR-6864-5p, hsa-miR-329-3p, hsa-miR-302c-3p, hsa-miR-3616-3p, hsa-miR-488-3p, hsa-miR-135a-5p, hsa-miR-4719, hsa-miR-7113-3p, hsa-miR-6871-3p, hsa-miR-210-3p, hsa-miR-548s,
hsa-miR-6756-5p, hsa-miR-6735-5p, hsa-miR-942-5p, hsa-miR-138-2-3p, hsa-miR-2110, hsa-miR-8089, hsa-miR-422a, hsa-miR-1185-2-3p, hsa-miR-1827, hsa-miR-519b-5p, hsa-miR-3179, hsa-miR-4799-3p, hsa-miR-6780b-5p, hsa-miR-548as-3p, hsa-miR-766-3p, hsa-miR-670-5p, hsa-miR-523-5p, hsa-miR-641, hsa-miR-4701-5p, hsa-miR-4271, hsa-miR-582-5p, hsa-miR-335-3p, hsa-miR-4696, hsa-miR-4733-5p, hsa-miR-3117-5p,
hsa-miR-4434, hsa-miR-7153-5p, hsa-miR-6739-5p, hsa-miR-4458, hsa-miR-539-5p, hsa-miR-106a-5p, hsa-miR-1249-5p, hsa-miR-3609, hsa-miR-378a-3p, hsa-miR-5580-3p, hsa-miR-6769a-3p, hsa-miR-940, hsa-miR-570-3p, hsa-miR-6720-5p, hsa-miR-4668-5p, hsa-miR-520h, hsa-miR-3145-5p, hsa-miR-6891-5p, hsa-miR-4433b-3p, hsa-miR-7106-5p, hsa-miR-550b-2-5p, hsa-miR-6825-5p, hsa-miR-3065-3p, hsa-miR-1207-5p, hsa-miR-370-3p,
hsa-miR-4516, hsa-miR-10b-5p, hsa-miR-941, hsa-miR-10a-5p, hsa-miR-125b-5p, hsa-miR-6721-5p, hsa-miR-4435, hsa-miR-4789-5p, hsa-miR-4638-3p, hsa-miR-548ay-3p, hsa-miR-6499-3p, hsa-miR-6749-3p, hsa-miR-4745-5p, hsa-miR-6515-5p, hsa-miR-34c-3p, hsa-miR-17-5p, hsa-miR-6832-3p, hsa-miR-7109-5p, hsa-miR-6807-5p, hsa-miR-676-5p, hsa-miR-4688, hsa-miR-6793-5p, hsa-miR-4639-5p, hsa-miR-514a-3p, hsa-miR-6867-5p,
hsa-miR-6809-3p, hsa-miR-518d-5p, hsa-miR-106b-5p, hsa-miR-32-5p, hsa-miR-3180-3p, hsa-miR-4777-3p, hsa-miR-6086, hsa-miR-3943, hsa-miR-4319, hsa-miR-631, hsa-miR-4725-3p, hsa-miR-4323, hsa-miR-7854-3p, hsa-miR-195-5p, hsa-miR-615-5p, hsa-miR-4747-5p, hsa-miR-4768-5p, hsa-miR-1271-5p, hsa-miR-2467-3p, hsa-miR-15b-5p, hsa-miR-4673, hsa-miR-4720-5p, hsa-miR-4311, hsa-miR-7843-5p, hsa-miR-4793-3p,
hsa-miR-4464, hsa-miR-4472, hsa-miR-548aa, hsa-let-7f-2-3p, hsa-miR-4667-5p, hsa-miR-222-3p, hsa-miR-23b-5p, hsa-miR-7853-5p, hsa-miR-223-3p, hsa-miR-4292, hsa-miR-525-5p, hsa-miR-93-5p, hsa-miR-20a-5p, hsa-miR-512-3p, hsa-miR-1321, hsa-miR-1277-5p, hsa-miR-552-5p, hsa-miR-1910-3p, hsa-miR-650
